Organism: Xenopus laevis
Source: Gene Ontology annotations
Aspect: cellular component
Evidence codes: IEA electronic annotation

Genes annotated directly: part of, IEA (4):
- psmd2.S (proteasome 26S subunit ubiquitin receptor, non-ATPase 2 S homeolog)
- psmd2.L (proteasome 26S subunit ubiquitin receptor, non-ATPase 2 L homeolog)
- psmd1.L (proteasome 26S subunit, non-ATPase 1 L homeolog)
- psmd1.S (proteasome 26S subunit, non-ATPase 1 S homeolog)

GO term: proteasome regulatory particle, base subcomplex
The subcomplex of the proteasome regulatory particle that directly associates with the proteasome core complex.
Identifier: GO:0008540
Parent terms: is a protein-containing complex; part of proteasome regulatory particle
